Organism: Mus musculus
Source: Rat Genome Database disease ontology annotations
Evidence codes: IAGP association of genotype and phenotype; IEP expression pattern; IGI genetic interaction; IMP mutant phenotype; ISO sequence orthology

Genes annotated directly (59):
- Myc (Myc proto-oncogene, bHLH transcription factor): IMP PMID:9422539; ISO PMID:21119215
- Gnas (GNAS complex locus): ISO PMID:28543567
- Cys1 (cystin 1): ISO from ClinVar PMID:25741868
- Umod (uromodulin): ISO from ClinVar
- Dll4 (delta like canonical Notch ligand 4): treatment, ISO PMID:32685025
- Pla2g4a (phospholipase A2, group IVA (cytosolic, calcium-dependent)): ISO PMID:12490538
- Lcn2 (lipocalin 2): IEP PMID:22258321
- Nppb (natriuretic peptide type B): treatment, ISO PMID:28416225
- Alg9 (ALG9 alpha-1,2-mannosyltransferase): ISO from ClinVar PMID:31395617
- Ager (advanced glycosylation end product-specific receptor): IEP PMID:20606421
- Mtor (mechanistic target of rapamycin kinase): ISO PMID:22160773
- Ctsh (cathepsin H): ISO PMID:8840269
- Mmp12 (matrix metallopeptidase 12): IEP PMID:18606867
- Lrp5 (low density lipoprotein receptor-related protein 5): ISO from ClinVar PMID:25920554
- Sod1 (superoxide dismutase 1, soluble): ISO PMID:23006058
- Pdia6 (protein disulfide isomerase associated 6): ISO from ClinVar PMID:25741868
- Cep290 (centrosomal protein 290): ISO from ClinVar PMID:16199547
- Becn1 (beclin 1, autophagy related): IEP PMID:21270095; ISO PMID:21270095
- Vps33b (vacuolar protein sorting 33B): ISO from ClinVar PMID:25741868
- Ganab (alpha glucosidase 2 alpha neutral subunit): ISO from ClinVar PMID:25741868; ISO PMID:27259053
- Nexmif (neurite extension and migration factor): ISO from ClinVar PMID:23615299
- C9 (complement component 9): treatment, IEP PMID:24494798
- Cfb (complement factor B): treatment, IEP PMID:24494798
- Invs (inversin): severity, IMP PMID:16999740
- Pkd1 (polycystin 1, transient receptor potential channel interacting): ISO from ClinVar PMID:10200984; ISO from CTD PMID:17932118; ISO from ClinVar PMID:36706243; 1 more
- Hdac6 (histone deacetylase 6): treatment, ISO PMID:24434010
- Deup1 (deuterosome assembly protein 1): ISO from ClinVar
- Nek8 (NIMA (never in mitosis gene a)-related expressed kinase 8): ISO from ClinVar PMID:25741868
- Bglap (bone gamma carboxyglutamate protein): ISO PMID:12376805
- Sec63 (SEC63 homolog, protein translocation regulator): ISO from CTD PMID:21685914
- Slc7a9 (solute carrier family 7 (cationic amino acid transporter, y+ system), member 9): ISO from ClinVar PMID:25741868
- Ptgs1 (prostaglandin-endoperoxide synthase 1): ISO PMID:17537981
- Hdac8 (histone deacetylase 8): ISO from ClinVar PMID:25741868
- Epas1 (endothelial PAS domain protein 1): ISO PMID:17322369
- Pik3ca (phosphatidylinositol-4,5-bisphosphate 3-kinase catalytic subunit alpha): ISO from ClinVar PMID:25741868
- Cc2d2a (coiled-coil and C2 domain containing 2A): ISO from ClinVar PMID:25741868
- Pparg (peroxisome proliferator activated receptor gamma): treatment, ISO PMID:21147840
- Gpbar1 (G protein-coupled bile acid receptor 1): ISO PMID:28543567
- Agt (angiotensinogen): ISO PMID:20798958
- Ctsb (cathepsin B): ISO PMID:8840269
- Nos3 (nitric oxide synthase 3, endothelial cell): ISO PMID:12675853
- Ano5 (anoctamin 5): ISO from ClinVar PMID:20096397
- Cacna1h (calcium channel, voltage-dependent, T type, alpha 1H subunit): ISO from ClinVar PMID:25741868
- Wt1 (WT1 transcription factor): ISO from ClinVar PMID:17061122
- Stat6 (signal transducer and activator of transcription 6): IMP PMID:22025716
- Prkcsh (protein kinase C substrate 80K-H): ISO from CTD PMID:21685914
- Tmem67 (transmembrane protein 67): ISO from ClinVar PMID:19058225
- Atf1 (activating transcription factor 1): ISO PMID:19924104
- Mn1 (Mn1 proto-oncogene, transcriptional regulator): ISO from ClinVar PMID:25741868
- Anks6 (ankyrin repeat and sterile alpha motif domain containing 6): ISO PMID:16207829; ISO PMID:21119215; ISO PMID:7933831
- Pkhd1: IEP PMID:15067314; ISO from ClinVar PMID:1189128; ISO from ClinVar PMID:11898128; 1 more
- Ofd1 (OFD1, centriole and centriolar satellite protein): ISO from ClinVar PMID:25741868
- Pkd2 (polycystin 2, transient receptor potential cation channel): ISO from ClinVar PMID:10369752; ISO PMID:16943309
- Itga3 (integrin alpha 3): ISO from ClinVar PMID:25741868
- Apoa1 (apolipoprotein A-I): IGI PMID:19637234
- Ptgs2 (prostaglandin-endoperoxide synthase 2): ISO PMID:17537981
- Tnc (tenascin C): ISO PMID:15565633
- Col4a4 (collagen, type IV, alpha 4): ISO from ClinVar PMID:25741868
- Hif1a (hypoxia inducible factor 1, alpha subunit): ISO PMID:17322369

Genes annotated directly: IAGP from MouseDO (4):
Ptma, Kif3a, Xylt2, Tulp3

Further genes annotated to more specific terms (61):
- Ace (angiotensin I converting enzyme)
- Akt1 (Akt serine/threonine kinase 1)
- Alg5 (ALG5 dolichyl-phosphate beta-glucosyltransferase)
- Angpt2 (angiopoietin 2)
- Aqp1 (aquaporin 1)
- Arl3 (ADP-ribosylation factor-like 3)
- B9d1 (B9 protein domain 1)
- B9d2 (B9 protein domain 2)
- Bicc1 (BicC family RNA binding protein 1)
- Brd4 (bromodomain containing 4)
- C3 (complement component 3)
- Cd14 (CD14 antigen)
- Cdc25a (cell division cycle 25A)
- Cdkn1a (cyclin dependent kinase inhibitor 1A)
- Cftr (CF transmembrane conductance regulator)
- Cyp4a10 (cytochrome P450, family 4, subfamily a, polypeptide 10)
- Cyp4a12b (cytochrome P450, family 4, subfamily a, polypeptide 12B)
- Cyp4a14 (cytochrome P450, family 4, subfamily a, polypeptide 14)
- Dkk3 (dickkopf WNT signaling pathway inhibitor 3)
- Dnajb11 (DnaJ heat shock protein family (Hsp40) member B11)
- Dync2h1 (dynein cytoplasmic 2 heavy chain 1)
- Dzip1l (DAZ interacting protein 1-like)
- Edn1 (endothelin 1)
- Egfr (epidermal growth factor receptor)
- Eln (elastin)
- Fos (Fos proto-oncogene, AP-1 transcription factor subunit)
- Fto (FTO alpha-ketoglutarate dependent dioxygenase)
- Havcr1 (hepatitis A virus cellular receptor 1)
- Ift140 (intraflagellar transport 140)
- Ift88 (intraflagellar transport 88)
- Il1rn (interleukin 1 receptor antagonist)
- Itga8 (integrin alpha 8)
- Lrp2 (low density lipoprotein receptor-related protein 2)
- Lrp6 (low density lipoprotein receptor-related protein 6)
- Mks1 (MKS transition zone complex subunit 1)
- Mmp1a (matrix metallopeptidase 1a (interstitial collagenase))
- Mmp1b (matrix metallopeptidase 1b (interstitial collagenase))
- Mmp9 (matrix metallopeptidase 9)
- Nek1 (NIMA (never in mitosis gene a)-related expressed kinase 1)
- Nphp3 (nephronophthisis 3 (adolescent))
- Onecut2 (one cut domain, family member 2)
- Panx1 (pannexin 1)
- Pitx2 (paired-like homeodomain transcription factor 2)
- Pot1a (protection of telomeres 1A)
- Rlig1 (RNA 5'-phosphate and 3'-OH ligase 1)
- Rpgrip1l (Rpgrip1-like)
- Rps6kb1 (ribosomal protein S6 kinase B1)
- Sclt1 (sodium channel and clathrin linker 1)
- Serping1 (serine (or cysteine) peptidase inhibitor, clade G, member 1)
- Shoc2 (Shoc2, leucine rich repeat scaffold protein)
- Slc34a1 (solute carrier family 34 (sodium phosphate), member 1)
- Slc4a2 (solute carrier family 4 (anion exchanger), member 2)
- Spp1 (secreted phosphoprotein 1)
- Src (src proto-oncogene, non-receptor tyrosine kinase)
- Tctn1 (tectonic family member 1)
- Tctn2 (tectonic family member 2)
- Tmem107 (transmembrane protein 107)
- Tmem17 (transmembrane protein 17)
- Tmem216 (transmembrane protein 216)
- Tmem218 (transmembrane protein 218)
- Tsc1 (TSC complex subunit 1)

Disease: polycystic kidney disease
A cystic kidney disease that is characterized by the growth of fluid-filled cysts in the kidneys that reduces kidney function and may lead to kidney failure.
Identifier: DOID:0080322
Synonyms: polycystic kidney; polycystic kidney diseases; polycystic kidneys; polycystic renal disease; polycystic renal diseases
Parent terms: is a cystic kidney disease; is a Multiple Abnormalities
Child terms with annotated genes: Meckel syndrome 1 (12); Meckel syndrome 2 (1); Meckel syndrome 3 (1); Meckel syndrome 4 (2); Meckel syndrome 5 (1); Meckel syndrome 6 (3); Meckel syndrome 13 (1); autosomal recessive polycystic kidney disease (37); autosomal dominant polycystic kidney disease (42)
